Organism: Rattus norvegicus
Source: Rat Genome Database Pathway Ontology annotations
Evidence codes: ISO sequence orthology

Genes annotated directly: ISO from SMPDB (7):
- Cyp2c6 (cytochrome P450, family 2, subfamily C, polypeptide 6)
- Gstm1 (glutathione S-transferase mu 1)
- Cyp2b3 (cytochrome P450, family 2, subfamily b, polypeptide 3)
- Aldh1a1 (aldehyde dehydrogenase 1 family, member A1)
- Aldh3a1 (aldehyde dehydrogenase 3 family, member A1)
- Cyp2c79 (cytochrome P450, family 2, subfamily c, polypeptide 79)
- Cyp3a2 (cytochrome P450, family 3, subfamily a, polypeptide 2)

Pathway: cyclophosphamide pharmacokinetics pathway
The pathway of processing - absorption, distribution, metabolism or elimination - of cyclophosphamide. It is a prodrug that has to be converted to its metabolite - 4-hydroxy cyclophosphamide, to exhibit chemotherapeutic activity. Genetic variations can result in changes in the availability of the drug.
Identifier: PW:0002108
Parent terms: is a cyclophosphamide drug pathway
